Organism: Homo sapiens
Source: Harmonizome dataset HPO Gene-Disease Associations
Set type: phenotype
Association: gene-phenotype associations by mapping disease genes to disease phenotypes
Measurement: association by data aggregation

Genes (17):
- ALAD (aminolevulinate dehydratase)
- ALAS2 (5'-aminolevulinate synthase 2)
- ATRX (ATRX chromatin remodeler)
- BCL11A (BCL11 transcription factor A)
- EPOR (erythropoietin receptor)
- FAH (fumarylacetoacetate hydrolase)
- GATA1 (GATA binding protein 1)
- HBA1 (hemoglobin subunit alpha 1)
- HBA2 (hemoglobin subunit alpha 2)
- HBB (hemoglobin subunit beta)
- HBD (hemoglobin subunit delta)
- HBG1 (hemoglobin subunit gamma 1)
- HBG2 (hemoglobin subunit gamma 2)
- HMBS (hydroxymethylbilane synthase)
- KLF1 (KLF transcription factor 1)
- MPL (MPL proto-oncogene, thrombopoietin receptor)
- UROS (uroporphyrinogen III synthase)

Gene set: abnormality of the heme biosynthetic pathway
An abnormality in the synthesis or catabolism of heme. Heme is composed of ferrous iron and protoporphyrin IX and is an essential molecule as the prosthetic group of hemeproteins such as hemoglobin, myoglobin, mitochondrial and microsomal cytochromes. (Human Phenotype Ontology, HP_0010472)
Link: http://compbio.charite.de/hpoweb/showterm?id=HP:0010472
